PPP1R13L (Homo sapiens): relations recorded in curated interaction databases

PPP1R13L interacts with ABL2 (BioGRID) [PMID 33961781]; AKAP9 (HPRD) [PMID 16760425]; AMFR (BioGRID) [PMID 35121659]; ATG16L1 (BioGRID) [PMID 24777476, 37689310]; ATG5 (BioGRID) [PMID 24777476]; ATP6AP2 (IntAct/BioGRID) [PMID 26496610]; AURKB (BioGRID) [PMID 23443559]; B4GALT2 (BioGRID) [PMID 33961781]; BAG2 (BioGRID) [PMID 33961781]; CALM1 (HPRD) [PMID 16760425]; CALM2 (HPRD) [PMID 16760425]; CALM3 (HPRD) [PMID 16760425]; CBX6 (BioGRID) [PMID 33961781]; CCR1 (BioGRID) [PMID 33961781]; CDH1 (BioGRID) [PMID 25468996]; CDK1 (IntAct) [PMID 23623661]; CDK2 (HPRD) [PMID 12361598]; CEP55 (BioGRID) [PMID 29743530]; CEP57 (BioGRID) [PMID 23443559]; CEP97 (HPRD) [PMID 17719545]; CETN2 (HPRD) [PMID 16760425]; CFTR (IntAct) [PMID 31324722]; CLEC11A (BioGRID) [PMID 33961781]; CREBBP (BioGRID) [PMID 25675294]; CUL3 (BioGRID) [PMID 35563538].
PPP1R13L interacts with D2HGDH (BioGRID) [PMID 33961781]; DDX5 (DIP) [PMID 25210169]; E2F4 (BioGRID) [PMID 35253629]; EGLN1 (BioGRID) [PMID 35169254]; EP300 (IntAct/BioGRID) [PMID 21513714, 25675294]; ESR2 (BioGRID) [PMID 29509190]; GABBR1 (BioGRID) [PMID 33961781]; GSK3A (BioGRID) [PMID 36779422]; GSK3B (BioGRID) [PMID 36779422]; GTSE1 (BioGRID) [PMID 33961781]; HDAC2 (BioGRID) [PMID 30737378]; HIF1A (BioGRID) [PMID 35169254]; HSPA8 (BioGRID) [PMID 33961781]; HSPBP1 (BioGRID) [PMID 33961781]; IRF2BP1 (BioGRID) [PMID 33961781]; JUN (BioGRID) [PMID 33961781]; KEAP1 (BioGRID) [PMID 29033244, 32828017]; KIF14 (BioGRID) [PMID 31586073]; KIF20A (BioGRID) [PMID 31586073]; KLHL34 (BioGRID) [PMID 33961781]; MAD2L2 (IntAct/BioGRID) [PMID 29656893]; MAGEA3 (BioGRID) [PMID 31267705]; MAGEA4 (IntAct/BioGRID) [PMID 26186194, 28514442, 33961781]; MAGEA9 (BioGRID) [PMID 33961781]; MAGEA9B (BioGRID) [PMID 33961781].
PPP1R13L interacts with MAPRE1 (IntAct/BioGRID) [PMID 26186194, 26496610, 28514442, 29162697, 29743530, 33961781 and 2 more]; MAPRE3 (BioGRID) [PMID 29743530]; MBNL1 (BioGRID) [PMID 33961781]; NFE2L2 (BioGRID) [PMID 29033244]; NFKB1 (BioGRID) [PMID 29743530, 33961781]; NFKB2 (BioGRID) [PMID 29743530, 33961781]; NHSL3 (BioGRID) [PMID 33961781]; NKX2-5 (BioGRID) [PMID 33961781]; NPPB (BioGRID) [PMID 33961781]; NUP153 (IntAct) [PMID 24855949]; NUP205 (DIP) [PMID 25210169]; NUTF2 (IntAct) [PMID 24855949]; PABPC1 (IntAct) [PMID 26496610]; PCDHGB2 (BioGRID) [PMID 33961781]; PCNT (HPRD) [PMID 16760425]; PLEKHA4 (BioGRID) [PMID 31091453]; PML (BioGRID) [PMID 34795231]; PNMA1 (HPRD) [PMID 16760425]; PPP1CA (BIND/IntAct/BioGRID/HPRD) [PMID 15231748, 21998301, 22321011, 23088536, 26186194, 27173435 and 5 more]; PPP1CB (IntAct/BioGRID) [PMID 21998301, 26496610, 27173435, 27880917, 28330616, 29743530 and 1 more]; PPP1CC (IntAct/BioGRID) [PMID 21998301, 24366813, 26186194, 27880917, 28514442, 33961781]; PPP1R12B (BioGRID) [PMID 33961781]; PPP1R3A (BioGRID) [PMID 24366813, 29743530]; PPP1R7 (IntAct/BioGRID) [PMID 27173435, 33961781]; PPP2R2B (BioGRID) [PMID 33961781].
PPP1R13L interacts with PRC1 (BioGRID) [PMID 33961781]; PRKDC (DIP) [PMID 25210169]; PRRC2B (BioGRID) [PMID 33961781]; RAN (IntAct) [PMID 24855949]; RELA (BioGRID/HPRD) [PMID 10336463, 12134007]; RNF113A (BioGRID) [PMID 35819319]; RPN1 (DIP) [PMID 25210169]; S100B (BioGRID) [PMID 33961781]; SEC16A (IntAct/BioGRID) [PMID 26496610]; SHANK3 (IntAct/BioGRID) [PMID 21653829]; SMCHD1 (BioGRID) [PMID 33961781]; SMS (IntAct/BioGRID) [PMID 26496610]; SOHLH1 (BioGRID) [PMID 33961781]; SOX2 (BioGRID) [PMID 34732716]; SP1 (BioGRID/HPRD) [PMID 12134007]; SRPK2 (BioGRID) [PMID 26167880]; SRSF1 (DIP) [PMID 25210169]; SSUH2 (BioGRID) [PMID 33961781]; STX17 (BioGRID) [PMID 33961781]; TAFA3 (IntAct/BioGRID) [PMID 28514442, 33961781]; TANC2 (BioGRID) [PMID 33961781]; TAX1BP3 (BioGRID) [PMID 33961781]; TFIP11 (HPRD) [PMID 16760425]; TMCO1 (BioGRID) [PMID 35121659]; TNIP2 (BioGRID) [PMID 27609421].
PPP1R13L interacts with TP53 (BIND/IntAct/DIP/BioGRID/HPRD) [PMID 12524540, 15558054, 17906639, 18275817, 19246451, 20840860 and 4 more]; TP63 (IntAct/DIP) [PMID 18275817]; TP73 (IntAct/DIP) [PMID 18275817]; TRIM25 (BioGRID) [PMID 29117863]; VHL (BioGRID) [PMID 35169254]; WDR83 (IntAct/BioGRID) [PMID 26186194, 28514442, 33961781]; XPO1 (BioGRID) [PMID 26673895]; ZRANB1 (BioGRID) [PMID 35944360].
PPP1R13L is in a complex with CEP55 (CORUM) [PMID 29743530]; PPP1CA (CORUM) [PMID 21998301].